# positive regulation of vascular wound healing

Organism: Bos taurus
Source: Gene Ontology annotations
Aspect: biological process
Evidence codes: IEA electronic annotation

Any process that increases the rate, frequency, or extent of blood vessel formation when new vessels emerge from the proliferation of pre-existing blood vessels and contribute to the series of events that restore integrity to damaged vasculature.

Genes annotated directly (2):
- FOXC2 (forkhead box C2): involved in, IEA
- SMOC2 (SPARC related modular calcium binding 2): involved in, IEA

Identifier: GO:0035470
Parent terms: is a positive regulation of angiogenesis; is a regulation of vascular wound healing; is a positive regulation of wound healing
Regulates: positively regulates vascular wound healing
